positive regulation of termination of DNA-templated transcription
Rattus norvegicus, Gene Ontology annotations

Any process that increases the rate, frequency or extent of DNA-templated transcription termination, the process in which transcription is completed; the formation of phosphodiester bonds ceases, the RNA-DNA hybrid dissociates, and RNA polymerase releases the DNA.

Identifier: GO:0060566
Synonyms: positive regulation of DNA-dependent transcription, termination; positive regulation of DNA-templated transcription, termination; positive regulation of termination of DNA-dependent transcription; positive regulation of transcription termination, DNA-dependent
Parent terms: is a regulation of termination of DNA-templated transcription; is a positive regulation of protein-containing complex disassembly; is a positive regulation of DNA-templated transcription
Regulates: positively regulates DNA-templated transcription termination
Child terms with annotated genes: positive regulation of termination of RNA polymerase II transcription (5)
Aspect: biological process
Evidence codes: IEA electronic annotation; ISO sequence orthology

Genes annotated directly (1):
- Setx (senataxin): involved in, IEA; ISO

Further genes annotated to more specific terms (4):
Wnk1 Prr3 Ppp1r10 Ppp1ca
